Thyroid Nodule
Homo sapiens, Harmonizome dataset HuGE Navigator Gene-Phenotype Associations

Set type: phenotype
Association: gene-phenotype associations by automated GWAS curation
Measurement: genetic association by text-mining

Genes (13):
- BRAF (B-Raf proto-oncogene, serine/threonine kinase)
- CYP1A1 (cytochrome P450 family 1 subfamily A member 1)
- GNAS (GNAS complex locus)
- GSTM1 (glutathione S-transferase mu 1)
- GSTO1 (glutathione S-transferase omega 1)
- GSTT1 (glutathione S-transferase theta 1)
- HRAS (HRas proto-oncogene, GTPase)
- KRAS (KRas proto-oncogene, GTPase)
- NRAS (NRAS proto-oncogene, GTPase)
- NTRK1 (neurotrophic receptor tyrosine kinase 1)
- RET (ret proto-oncogene)
- TP53 (tumor protein p53)
- TSHR (thyroid stimulating hormone receptor)
